Organism: Caenorhabditis elegans
Source: WormBase anatomy annotations

Genes expressed here (6):
- egl-18 (Putative transcription factor egl-18): WBPaper00004833
- elt-6 (Transcription factor elt-6): WBPaper00004833
- hcp-3 (Histone H3-like centromeric protein hcp-3): uncertain, WBPaper00005281
- nhr-2 (Nuclear hormone receptor family member nhr-2): WBPaper00040986 | uncertain, WBPaper00002779
- pes-1 (Forkhead box protein pes-1): WBPaper00040986; WBPaper00001926
- ten-1 (EGF-like domain-containing protein;Teneurin-1;Tox-GHH domain-containing protein): WBPaper00025239

Genes expressed here: WBPaper00040986 (14):
- aptf-4 (Transcription factor aptf-4)
- B0310.2 (C2H2-type domain-containing protein;Putative zinc finger protein B0310.2)
- die-1 (C2H2-type domain-containing protein)
- egl-27 (Egg-laying defective protein 27;GATA-type domain-containing protein)
- F38C2.7 (C3H1-type domain-containing protein)
- his-72 (Histone H3.3 type 2)
- hlh-26 (Helix-loop-helix protein 26)
- hmg-11 (HMG)
- hnd-1 (Hand transcription factor 1)
- hsp-3 (Heat shock 70 kDa protein C)
- lsy-27 (Zinc finger protein lsy-27)
- ref-1 (Regulator of fusion ref-1)
- sdz-28 (BTB domain-containing protein)
- skr-8 (Skp1-related protein)

Structure: ABprpaa
embryonic cell
Identifier: WBbt:0006580
Parent terms: is a embryonic cell
